# layer 1 of AOD cortex

Organism: Mus musculus (genes given as human orthologs)
Source: Harmonizome dataset Allen Brain Atlas Adult Mouse Brain Tissue Gene Expression Profiles
Set type: tissue
Association: gene-tissue associations by differential expression of gene across tissues
Measurement: gene expression by in situ hybridization

High expression (1643):
CHMP6, MEI4, RAB44, LRRC30, ACOT4, SLC6A19, ABCA12, S100G, CIMIP4, TRIM60, RNF133, TMEM52, SLC22A14, ZNF558, OR10A2, PBK, SHC4, IL1A, RAB11A, TEX35, GATA1, RAB3D, GNGT1, CHCHD5, SASH3,
MS4A2, NEU4, OR1L6, IL1RN, TNNT2, PI4K2B, FABP4, RHOF, TMEM181, KRT6B, EXOC3L4, HSPBAP1, TAS2R31, MAP2K2, LYPD5, LRRC66, TRIM6, ZBTB39, FAM229B, SPATA22, DPP4, OR4D6, DOK7, HTR7, PTBP2,
MTR, DEPDC1B, CPA5, NDUFAF8, ALAS2, TCF15, SULT2B1, TMPRSS15, ZFP62, FPR2, C4orf36, CLEC10A, UQCRQ, SPIC, PRCP, SERPINA5, FGF4, SRD5A1, BRPF3, INTS2, HK3, MYCBP, FIRRM, OR10S1, LRR1,
FBXO4, VPS50, SLC16A8, ZNF471, TRIM45, PUS3, MGME1, SLC16A5, OR1Q1, DOCK8, DCLRE1A, SAPCD2, GRK4, ADCK1, OR1B1, DPEP2, FAM91A1, MAB21L3, CACNA1S, ACTL6A, IL20RB, RAPSN, SRD5A2, TLR2, DUSP23,
SNAPC2, OR2V2, OR13J1, TAS2R10, KRTAP15-1, MMP21, METTL24, RNF169, NOTO, NXPE4, ARSI, DRD3, NHLRC2, OR52B2, ACOT1, TMC2, RALGPS1, LLPH, INAVA, KIF20A, ATM, RORC, NCAPG2, SLC2A10, CNGB3,
SIRPB1, ETFBKMT, ZFYVE21, NEK8, C1orf162, OR6B1, GABRR1, ADAM33, RAB23, NOXA1, CCDC57, NPC1L1, METTL5, BPI, TGM6, SLMAP, CES5A, ZNF286A, CNGA1, ANGPTL4, SPMIP8, EHF, LAS1L, CASP16P, SLFN12L,
KNG1, KIAA0040, HAS2, FLVCR1, UXT, STEAP3, C17orf67, CACFD1, AURKC, NPHP1, TSHB, FCAMR, ADAMTS7, KCNK4, ACYP1, LYG2, LCN6, ZBTB41, OR7A17, RASL12, CFAP77, NHLRC3, USF3, ZSCAN21, TBC1D21,
MRPL41, PRMT6, KRT82, CYTIP, A3GALT2, ARHGAP45, SNAPC5, TRAPPC3L, PKP4, SMYD1, LBR, ZNF595, FGF16, CEP295, LMLN, ZP3, OR8D4, BHMT2, ACSS3, OTX1, METTL27, HNF4G, SLC15A1, CD300LF, KIRREL2,
RHAG, GP6, FTMT, COL4A4, CIDEA, ZNF469, SSUH2, CEP57L1, DDX3X, ACVR2B, ZNF407, SMIM8, CXorf65, RRAGA, CR2, TMEM231, TDRD5, PRIM1, MS4A13, C1orf52, LYZL1, C20orf173, H3C15, PRRT4, CABP2,
HNF1A, EFNA4, LIN54, LCN10, NECTIN1, ATP23, AKAP7, PRDM1, MFSD2B, ARHGEF16, HSF5, SNX18, GBP3, CSF2RA, C5orf46, KDELR2, VWA2, KRT36, MED22, FZD10, TNFRSF8, RINT1, ATXN3, FIGLA, KCNU1,
ACADM, CD300LD, OR7C1, HOXA6, HMCN1, CDH16, KLHL31, ZNF800, TRIP13, KRTCAP3, CDKN2A, TADA2A, C11orf91, SARS2, LIPT1, CIAO2A, RBM22, KCNH6, C3orf18, C6orf163, DNAJC5G, LPAR6, BEND7, FLJ22184, MKRN2OS,
AQP7, TBC1D30, CNTLN, PLIN1, IFITM5, PGLYRP3, RPL7L1, RAB19, SLC67A2, SERPINB7, PLPP5, NUP133, CHST9, GPR156, OR6K2, PRP4K, FCN1, SLC7A7, ERICH1, CEACAM19, DDR2, NR2E1, RB1CC1, KIF11, CEP15,
KLF11, GORAB, POLR1H, ADAD2, REC114, CHIT1, GADD45G, UPF3B, CD164L2, TRIM40, GK, SEC14L3, NBEAL2, SLC35F2, CHAC2, HEXD, SAG, CIB1, MDH1B, ZNF780B, CENPE, CYCS, USP42, CCDC154, NLRP9,
TIGD5, GPR3, LRIT1, FAM47A, SLC22A16, SOX9, CFL1, OR10Q1, AKAP14, GDF2, EGLN3, SCGB1A1, ZNF668, DUOX1, USP12, CYP2C9, PM20D2, MCTP1, FANCB, ACP3, TFEC, NCF2, PNPLA5, CKLF, CHST6,
SLFNL1, ELF3, IGFBP1, NEIL2, VSIG1, PTPRH, ZNF778, GLYCTK, MXD1, OXGR1, MYH3, SPRED3, C9orf43, CCNA1, FAM174C, AMBP, BOLA1, NDC80, OR56A4, GDPD4, TIPE1, HPSE, TGFBR2, ERICH6, MED9,
GEMIN6, TXNDC17, CETN1, PNLIPRP1, PLEK, UGT2B17, OVCH2, COX15, VAMP5, TMEM40, ABCC8, GADL1, DCLRE1C, ZNF569, UMOD, DTYMK, GKN1, TNFRSF18, PTPN21, RBPMS, IL36B, SLX9, TKTL1, BLOC1S3, TMOD4,
ZKSCAN5, MYOT, C1QTNF7, MAP4K1, YBEY, SLC17A5, OIP5, PSAPL1, CRABP1, OR56A3, OTOP1, TATDN3, KISS1, RNF212, NUDT7, PAX4, BOLL, CHRNA10, CCDC27, TRMT1L, TREM1, PHF21A, INS, MEIOC, GZMA,
EDN2, B3GNT8, SLC51B, ARL13A, PDSS2, NEUROG2, MYO1G, PCDHB5, MEIOB, PRSS45P, NINJ2, MAGEB18, PPIL4, DNTT, DHRS4, CCR10, TMEM215, TAAR6, PIERCE1, BBS1, GPRC5A, OPCML, BMP2K, SH3TC1, OR1L8,
SLC11A1, DKK1, DUSP22, NSUN4, NHLH1, ANKRD1, CYP4F2, CENPO, GLTPD2, MCL1, PLAC8L1, MIPOL1, SULT6B1, ARF5, SELENOV, CIMIP5, EFCC1, VPS36, CPA4, ZBED5, C1orf146, BPIFB4, GNRH1, ERI1, ZDHHC11,
CRY1, ZNF43, DLX4, IKZF4, CSGALNACT1, QRFPR, GPR62, PLA2G1B, SLC29A2, GXYLT2, SPMIP9, ASCC3, GALNT7, GDF15, ZNF426, TNFSF15, ARRDC5, IGSF1, C6orf120, TBC1D23, GAPT, ATP6V1G3, OR52L1, BUB1B, PCDHB1,
RIPK2, GSTM1, CYP27B1, XRN1, CCDC157, SIRT4, H1-3, S100A8, CCNYL1, H2AJ, PPEF2, ABCB4, KBTBD12, PEBP4, TSTD2, SNTG2, DPY19L1, OR4K2, TECRL, GKN2, BPIFB6, OR2T6, KIF2B, PROM1, SIX5,
LIPH, CHSY1, ITGA1, MMP19, NUP54, TAF12, ADRA1A, LARP7, CHAC1, OOSP2, SETDB2, CFAP299, CCDC122, DUSP2, MAGEB1, CCDC73, CYP2C18, PCDHA3, TRPM1, NDST4, GLOD5, GHDC, SLC35D2, SIGLEC1, ACR,
EGFL6, ABT1, B3GNT3, HNRNPR, XCR1, TOMM40, GOLGA4, SPNS3, CLEC12B, LTBP1, SLC9A9, YDJC, LOC152586, OR4K5, DCX, SERPINB2, AP1M2, SPACA3, FITM1, TRAPPC6A, UGT2A1, LCN8, TRMT13, AMPD1, STRA13,
SDF2L1, ADAM20, VGLL2, VRK1, UPP2, PKN2, ACTL7A, PIERCE2, SHROOM4, SENP8, RASEF, ALDH9A1, INCA1, FGFRL1, INHBA, CRB1, ANKRD60, QRICH2, C1orf185, KDM4C, DEUP1, TMEM54, GEN1, POF1B, LGR6,
MROH6, DUOXA2, TSPEAR, NUBPL, SYNGAP1, OTUB2, ENDOG, LDHC, SNW1, SLC9B1, OR10V1, TAF6L, SLC43A3, POLB, NEUROD4, MARVELD2, CPSF4L, DOCK2, AURKB, SPAG11B, PRR15L, FOXA3, TBC1D32, KLHL32, CDK6,
SLC34A2, GRAMD2A, PPEF1, RNF7, SIRT1, MRPL38, MSL2, L3MBTL4, RANBP17, DHRS9, GIPC2, LIG4, KCTD19, AQR, MSLN, ENDOU, MFAP5, KYAT1, MYOM2, TDRD6, PCDHA9, NPHS1, ARL14, GNPTAB, MALSU1,
IL21R, ABCB11, CDCA8, SSMEM1, ZMYND15, TBPL1, C8G, DHX35, LCP2, GPR132, TUT4, SLC1A5, CYP3A7, NMB, UBN1, CDH1, SHISA4, TEX44, NDNF, IPO13, ZNF148, DNAL1, NME6, CD70, TFPI2,
CDK13, KRT1, PTN, WDR25, ZBTB34, MRM3, SI, STX11, CLEC7A, SNAI3, ITGB6, ACOT9, DNAJC10, GATC, FAM120C, CCL5, DYNLT4, DCLK2, OCEL1, SLF2, GPR141, PRPS1L1, CALCRL, LAMA3, TRIP6,
SOX17, ATP12A, AMN1, LYPLAL1, DLGAP2, EPCAM, LRRTM4, F2RL3, PTX4, TM7SF2, CMTM2, GLIPR2, PEMT, MMP1, FGD1, GARIN5B, SNX10, SLAIN2, PCDHA10, ANKRD17, EEF1AKMT2, GSDMA, ENTPD8, SLC35E2B, SLC12A4,
TPR, LIPN, UBTD2, BAK1, ROBO2, KIF26A, SMYD4, TSPAN7, GNG4, VWDE, GTPBP2, RFC2, SLITRK4, RAC2, FBXL7, USP51, FREM2, DLL1, C8A, ZIC3, IL40, KERA, LCN2, TMEM107, KCNV1,
TAS2R13, POFUT3, KLK9, HIVEP3, IKBKG, FBXO47, BPIFA2, NANOS1, CCDC185, LARGE2, KIF16B, C16orf96, AP4E1, CAPG, GPBAR1, OXSM, TLR1, KEL, PRSS21, SHLD2, RAB8B, SMARCAD1, MAB21L4, FER1L5, HDDC2,
KANK3, CSN3, KLRB1, NTRK2, ASB10, ZNF14, BRAP, NCF4, HARS2, DNAJB9, CD274, CERS3, PBX3, PTGER2, SH2D4A, CDON, KCNB2, FBXL14, MYO3A, PARP9, NEK6, KANK1, OSMR, TADA3, TRIML1,
CACNG2, SLCO4C1, SIAH1, ABCG8, PAX1, LRRC4C, NLRP3, GATA6, PCDHGA11, SELENBP1, ETF1, TERF2, FTH1, OR1I1, TMEM69, UBQLN3, SYCE3, CDC42SE1, SCYL3, RASA2, SLC2A8, WDR38, PPFIBP1, MSRB3, LY6G5C,
HILPDA, EOMES, TFAP2E, CDHR1, OR4K1, APOF, DMRTA1, COG3, SCHIP1, AFF1, NOCT, CDK2, FANCI, CACNA1D, CHST4, FSTL5, GSTK1, SOX4, RNF183, SLC25A21, CLDN4, LOC102723899, BEST1, C1QTNF4, GXYLT1,
SH3BP2, MCM7, CD2BP2, SLC25A38, GALNT4, CDH10, OSBPL11, LGSN, VAMP7, CCDC175, SLC12A1, SIPA1L1, SH3BGRL3, SEC22A, TNKS2, SELP, MALL, SFRP4, SCGB3A2, SLCO2B1, SLC30A1, TENT5D, PTGFR, ZNF583, SELPLG,
CTNND2, NEB, FUBP3, BTBD7, NEDD1, CCDC88A, SPIN1, COLEC10, MARS2, SCGB3A1, LAMA4, OR1M1, IL22RA1, RPH3AL, SMPX, NUP188, PPARA, PAH, CD3D, GTF2A1, INTS10, DPPA2, NIPAL2, PPP2R1B, SPICE1,
NCCRP1, ARHGEF28, GRIA3, ASB12, PIK3C2A, ADGRB1, PIN1, RAD51C, SIX6, TFF3, SYNPR, STX2, PCNA, TNNC1, PRRG1, RASA1, LRP5, CD84, PUS10, SLURP1, TUBAL3, YTHDC1, PPP3R2, S1PR4, PGK2,
FRMD6, GOLGA7B, BRINP2, TLX2, KRT7, ATAD2, CD300C, TRPA1, PDE6H, PLCH1, SLC26A5, ZFP2, BACH2, SPATA25, SSPN, YOD1, TERB1, CHIC2, GATB, NEUROG3, POLH, LRFN3, USHBP1, RBM11, ZNF648,
CLEC6A, TP53I13, RAPGEF6, TOM1L1, NMNAT1, RASSF10, SLC10A7, PNPLA1, TTPAL, EFNA2, ORAI1, GAREM1, RUFY4, ZNF638, GBP5, PPM1N, OXTR, PUDP, IQCE, ZFP82, FOSL2, CD22, UBE2E1, REG1A, TAF5L,
BTBD16, IQCK, TMEM236, RPS27L, SWSAP1, LITAF, FAM171A1, PFN4, LRP2, CATSPERD, CAV2, KCNK9, ELP4, RBM45, LOC100505767, GALNTL6, CCDC17, PCK1, ATP6V0D2, IRAG2, SYCP2, YBX1, TOP1, PTF1A, PTPN2,
ZNF202, DSG1, LAPTM5, BCL2A1, GPR180, SLC2A12, SLC38A11, IL5RA, RNASEL, THEMIS, PLPPR5, RNF151, WNT7A, INHBC, TNNI3K, ZSCAN12, NAT8B, PSMA8, CWH43, FMO2, DHRS3, CDO1, FCHO1, CD40LG, SCRT2,
AFG2A, RIMS4, ART1, ARG2, TSSK2, OAS2, GINS3, TAS1R2, PACS1, ARFGEF1, PCDHA5, KIF2A, ADAMTS5, CCDC148, MIXL1, MMP12, GPR160, SV2B, SEMA4B, SEPHS1, TTC29, HUS1B, FASTKD3, SHC1, CAMSAP2,
CRPPA, WDR48, TCP11L2, RTL4, TCEANC, MOV10, SEC11A, NDRG3, KIAA1549L, DYNC1H1, HAT1, PIK3AP1, SCUBE1, UBE2E2, ACSF3, SLC16A12, ADAM21, BLVRB, MTAP, INTS3, ZDHHC19, MTFP1, OGA, SENP1, CD2AP,
BTNL2, FGF7, TCF23, E4F1, GCNT1, TNFAIP2, PCSK5, C11orf86, ODAD3, FBXO48, GGPS1, ZNF416, TRIM44, CASP4, TPPP2, CDK17, MYORG, CD177, SAFB, POLR2F, NMT1, DMAC1, USP43, TNFRSF10A, APOLD1,
SUN3, ESYT3, ZNF511, RPS6KA4, FABP6, INVS, AADACL4, TRIM38, RAD17, HOXA7, EPPIN, BTAF1, MYH13, ITGAV, POLR1F, BDP1, NAV1, LYZL4, TNMD, TP63, OTOS, URM1, TEPSIN, PIGX, PKDREJ,
CHD3, GLMN, TAFA4, LOC730159, BRDT, ADAM18, RBM44, BCDIN3D, INSC, ZDHHC16, TMEM202, MFGE8, TERB2, COMMD3, FERD3L, GRIN1, DNASE1L3, TBC1D14, AK9, GAL3ST2, TMEM221, AGBL3, PILRB, DACT2, SARNP,
IRAK1BP1, EMP1, CCT6B, TNFSF13, GNA14, HERC4, FAM162B, ABCC6, ORC4, TMEM119, MTRFR, CD2, ODAD4, PCDHGA6, CPNE4, ITLN1, GRAMD1B, DOK3, B3GAT1, MED13L, SNX24, PTPN1, LRRC71, GPR65, UBR3,
MTHFD2L, PCDHAC2, KCNK6, MAGEB5, FXYD4, BRK1, RNASEH2C, TPGS1, BRME1, RO60, BCAR3, YES1, OR10C1, GGCX, GRXCR1, ADAM2, TNXB, MAP3K1, HFM1, EGR2, FABP1, LPCAT1, PATE2, PIRT, ADGRF2P,
OSR2, C1QTNF6, USP13, C9orf40, REG3A, FAM185A, STXBP3, BICDL2, ZEB2, AGBL2, RHOH, ERAS, SCP2D1, DCSTAMP, CACNA2D4, EHHADH, PIGG, SLC6A14, C19orf38, XKR4, MMP7, C9orf50, CLEC4A, HEATR5B, UVSSA,
CTCF, ANKEF1, TMEM217, UBQLN4, CACNG5, CDH17, SMIM7, SLC13A2, SCML4, SLC6A2, KCTD13, RASSF9, TOB2, ABL2, HNMT, TAF1B, SPMIP3, CHD5, RAB32, SLC35B3, CRYBB3, CXADR, PDIA2, DMRT1, PRR16,
IGF1, C5orf34, CD36, PAOX, ACKR2, BOD1, EZH2, BBS5, TRPV2, SMIM20, ACTL7B, SAXO1, PLCE1, CACNA2D1, REM2, PCDHGA2, ADAP1, IDO2, PCLO, NR5A1, PTK6, WNT2, TREML2, PEX26, IL5,
GDPD5, FAM184A, DDX28, LRRC26, MAP3K14, C11orf96, KRT80, TPGS2, ATRX, KRT75, SPTLC3, PCBP3, HCN3, CDKN3, ZDHHC8, PLEKHM3, IFI16, CD19, DYNLT2B, LEP, USP18, MFSD2A, PDE8A, FAT3, CFAP90,
ELP1, OGFOD2, PPP1R21, ITIH1, KCNF1, TNFSF4, NASP, NID1, NAALAD2, TP73, CCDC116, LOC100132146, OTOA, RAPGEF1, HMBS, PTGR1, DISP3, SLC16A3, LOC100129520, DUSP14, PRND, PRSS37, IRF2BPL, ARHGAP23, HBEGF,
GPRC6A, LAMC1, MRGPRX1, TBXA2R, PUM1, CRLS1, TMEM273, SMAD9, IRF7, C1QTNF3, CAPSL, UBQLNL, HLTF, ADGRE1, PPP1R3B, TOP2B, PEX5, DRAP1, EXOSC1, SIM1, ACBD7, WNT7B, NOX3, NEK9, GJB4,
GPR61, SIGLECL1, MGAT4C, TRIM21, PPM1E, PRDM4, BPIFA3, ADGRD1, FKBP10, RBM3, ATP10B, RSBN1L, TMCO6, ZDHHC1, FAM234B, DGKZ, GPRIN2, TNIK, POLI, SPACA1, LSM11, CDK11A, PDE4DIP, BTG2, ZWILCH,
ZDHHC3, EFHC2, MORN5, RAB5IF, CDK19, PPIB, THBD, MATN3, NCF1, FOS, NR0B2, MEIS2, GPR174, FUCA2, POLD3, UBE2M, APH1B, AMN, SP2, CHMP7, PAK6, TMEM151A, CERCAM, RAB29, OBI1,
SORL1, WDR41, NCBP3, PLCB1, DEDD, MAS1, NIBAN1, LY96, NFYB, PPP1R37, RGS18, COMMD10, IFT54, ERCC1, CLMB, UBE2W, GANC, OR1D2, DUSP6, EPB41L2, MBOAT1, TRMT2B, HOXB9, TNPO1, HMGCLL1,
DCTN3, ZNF616, PLAU, KLHL6, MISO1, SLC16A7, TTN, LRP4, ARHGEF26, XRCC4, SACK1E, ABRA, SERPINI1, CAP1, SFTPA1, IL38, NNMT, NLRC5, TAS1R3, DLC1, TNF, BAMBI, HERC3, RDH10, CLDN8,
TMEM179B, OMP, MED13, ACSL4, SUSD5, MAGOHB, TUBD1, IL15RA, FTSJ3, RAG1, TLE2, B4GALT4, MUC15, PAX5, CCL1, NEMP2, STEEP1, SCUBE2, MAPK14, TSEN15, TBC1D22A, ARL15, RELCH, KPNA7, PSPN,
NAALADL1, POPDC1, RNF146, PNP, UBE2D3, TYROBP, USP37, SPATA32, TIMM17A, SUCLG2, TXK, SEMA3A, PCDHB14, DNMT3L, TAS2R40, RAB11FIP2, PTGES, LRRIQ3, F2RL2, GPHB5, CIC, EGR1, HPSE2, FAM171B, COQ3,
IRAK4, KRT5, SORCS2, IFIT1, METAP1, ACSM4, IYD, HACD2, RTL1, OCIAD2, SRR, LRRC8B, DYTN, PPP1R12A, CDC40, RENBP, DDX20, SLC13A5, ZC3H7B, SLAIN1, NT5DC2, CBL, MTREX, SAMD4B, EPO,
BPIFB3, RAB1A, SIAH2, TTLL6, HOXC12, WNT5B, PPIC, IL6, SCAP, BCL11A, GK5, FOSB, MAPK12, MATN2, ZNF382, TCP11X2, CACTIN, GCDH, MRAS, CLIC1, RFLNB, BST1, DFFB, YARS2, NUP35,
FKBP15, STOX2, LRATD1, GATAD2B, GABBR1, ALKBH4, FSCN2, MBD4, IL11RA, PSTPIP1, HOMER2, METRNL, EIF5B, CFAP69, ALPK1, TMEM253, DOLPP1, CIP2A, CFAP107, SKA1, ELAPOR2, CLNK, CDIN1, LMCD1, NDST3,
C2orf81, RELB, VPS9D1, SYMPK, HOXA2, GRB2, POGK, DHX38, LUC7L3, VWA5A, CSNK2A1, PFKL, BET1, SLC35D1, DUSP7, ARHGAP6, SLC37A2, NME7, SULT1B1, NFKBIL1, IGSF3, AADAT, NUP107, SLC25A26, KBTBD7,
MYO1A, TMED9, CACYBP, SPATA31G1, TMX1, ADAMTS19, CTSE, FXYD5, VMP1, FBXO34, KAT14, CHD9, ENPP1, GRIA2, SLX4, NABP1, TLCD2, APOBEC4, PHRF1, ZMYM1, FGF12, PNMA5, PALM3, CLEC1A, BPTF,
NUDT15, SLC45A2, SIX2, HOXB2, CDCA2, AMOTL2, PTCRA, UGT2B7, FGFR4, CDC42SE2, MYBPHL, PAX2, CLPB, GPR183, NPFF, ITGB2, PFDN1, FNDC7
